GO Biological Process Annotations
Organism: Homo sapiens
Source: Harmonizome
curated annotations of genes with biological processes

## positive regulation of nk t cell activation
Any process that activates or increases the frequency, rate or extent of natural killer T cell activation. (Gene Ontology, GO_0051135)
Genes: HSPH1, IL12A, IL12B, IL23A, IL23R

## negative regulation of inositol phosphate biosynthetic process
Any process that decreases the rate, frequency or extent of inositol phosphate biosynthesis. Inositol phosphate biosynthetic processes are the chemical reactions and pathways resulting in the formation of an inositol phosphate, 1,2,3,4,5,6-cyclohexanehexol, with one or more phosphate groups attached. (Gene Ontology, GO_0010920)
Genes: PLEK

## positive regulation of attachment of spindle microtubules to kinetochore
Any process that activates or increases the frequency, rate or extent of the attachment of spindle microtubules to the kinetochore. (Gene Ontology, GO_0051987)
Genes: BECN1, CCNB1, RCC2, SIRT2

## positive regulation of translational initiation by iron
Any process involving iron that activates or increases the rate of translational initiation. (Gene Ontology, GO_0045994)
Genes: RXRA, TNF

## positive regulation of translation in response to stress
Any process that activates or increases the frequency, rate or extent of translation as a result of a stimulus indicating the organism is under stress. (Gene Ontology, GO_0032056)
Genes: PPP1R15A

## negative regulation of immature t cell proliferation
Any process that stops, prevents, or reduces the frequency, rate or extent of immature T cell proliferation. (Gene Ontology, GO_0033087)
Genes: BMP4, ERBB2, IHH

## mesenchymal-epithelial cell signaling involved in lung development
Any process that mediates the transfer of information from a mesenchymal cell to an epithelial cell and contributes to the development of the lung. (Gene Ontology, GO_0060496)
Genes: FGF10

## modulation by organism of defense-related nitric oxide production in other organism involved in symbiotic interaction
Any process in which an organism modulates the frequency, rate or extent of the production of nitric oxide that occurs as part of the defense response of a second organism, where the two organisms are in a symbiotic interaction. (Gene Ontology, GO_0052302)
Genes: TLR2

## negative regulation of chemokine (c-x-c motif) ligand 2 production
Any process that stops, prevents or reduces the frequency, rate or extent of chemokine (C-X-C motif) ligand 2 production. (Gene Ontology, GO_2000342)
Genes: KLF4, MAP2K5

## translocation of molecules into other organism involved in symbiotic interaction
The directed movement of a molecule(s) produced by an organism to a location inside a second organism, where the two organisms are in a symbiotic interaction. (Gene Ontology, GO_0051836)
Genes: TCP1

## negative regulation of delayed rectifier potassium channel activity
Any process that stops, prevents or reduces the frequency, rate or extent of delayed rectifier potassium channel activity. (Gene Ontology, GO_1902260)
Genes: ANK3, KCNRG

## negative regulation of lung ciliated cell differentiation
Any process that stops, prevents or reduces the frequency, rate or extent of lung ciliated cell differentiation. (Gene Ontology, GO_1901247)
Genes: IL13

## negative regulation of cellular response to hepatocyte growth factor stimulus
Any process that stops, prevents or reduces the frequency, rate or extent of cellular response to hepatocyte growth factor stimulus. (Gene Ontology, GO_2001113)
Genes: ADAMTS12

## negative regulation of phosphatidylinositol 3-kinase activity
Any process that stops, prevents, or reduces the frequency, rate or extent of phosphatidylinositol 3-kinase activity. (Gene Ontology, GO_0043553)
Genes: DAB2IP, PIK3IP1

## positive regulation of glomerular metanephric mesangial cell proliferation
Any process that increases the frequency, rate or extent of metanephric glomerular mesangial cell proliferation. (Gene Ontology, GO_0072303)
Genes: EGR1

## regulation of synaptic growth at neuromuscular junction
Any process that modulates the frequency, rate or extent of synaptic growth at neuromuscular junctions. (Gene Ontology, GO_0008582)
Genes: AGRN, MUSK, SIX1, SIX4

## changes to dna methylation involved in embryo development
The addition or removal of methyl groups to DNA that contributes to the epigenetic regulation of embryonic gene expression. (Gene Ontology, GO_1901538)
Genes: DNMT3A, PICK1, TET3, TRIM28, ZFP57

## chronic inflammatory response to antigenic stimulus
A chronic inflammatory response to an antigenic stimulus. A chronic inflammatory response persists indefinitely during days, weeks, or months in the life of an individual. (Gene Ontology, GO_0002439)
Genes: AHCY, IL1RN, TNF

## poly-n-acetyllactosamine metabolic process
The chemical reactions and pathways involving poly-N-acetyllactosamine, a carbohydrate composed of N-acetyllactosamine repeats (Gal-beta-1,4-GlcNAc-beta-1,3)n. (Gene Ontology, GO_0030309)
Genes: B3GNT1, B3GNT2, B3GNT3, B3GNT4, B3GNT8, GAL3ST3

## positive regulation of t-helper 2 cell cytokine production
Any process that activates or increases the frequency, rate or extent of T-helper 2 cell cytokine production. (Gene Ontology, GO_2000553)
Genes: PRKCZ, RSAD2, XCL1

## modulation by host of viral exo-alpha-sialidase activity
The process in which an organism effects a change in symbiont exo-alpha-sialidase activity, the catalysis of the hydrolysis of peptide bonds in a protein. (Gene Ontology, GO_0044866)
Genes: APCS, PTX3

## positive regulation of protein localization to synapse
Any process that activates or increases the frequency, rate or extent of protein localization to synapse. (Gene Ontology, GO_1902474)
Genes: STX7

## positive regulation of purine nucleotide catabolic process
Any process that activates or increases the frequency, rate or extent of the chemical reactions and pathways resulting in the breakdown of purine nucleotides. (Gene Ontology, GO_0033123)
Genes: RACK1, RAPGEF3

## positive regulation of heart rate by epinephrine-norepinephrine
The process in which the presence of epinephrine or norepinephrine in the bloodstream activates, maintains or increases the rate of heart contraction. (Gene Ontology, GO_0001996)
Genes: ADRA1A, ADRA1B, ADRB1, PDE4D

## activation of store-operated calcium channel activity
A process that initiates the activity of an inactive store-operated calcium channel. (Gene Ontology, GO_0032237)
Genes: CRACR2A, PLCG2, STIM1, STIM2

## negative regulation of germinal center formation
Any process that stops, prevents, or reduces the frequency, rate, or extent of germinal center formation. (Gene Ontology, GO_0002635)
Genes: FOXJ1, RC3H1

## regulation of signal transduction by receptor internalization
Any process that modulates the frequency, rate or extent of signal transduction by the movement of a signaling receptor from the plasma membrane to the inside of the cell. Receptor internalization can have a positive or negative effect on a signaling pathway. (Gene Ontology, GO_0038009)
Genes: CAV3

## negative regulation of golgi to plasma membrane cftr protein transport
Any process that stops, prevents, or reduces the frequency, rate or extent of transport of Cystic Fibrosis Transmembrane conductance Regulator (CFTR) protein from the Golgi to the plasma membrane. (Gene Ontology, GO_0043002)
Genes: GOPC

## regulation of blood vessel size by renin-angiotensin
The process in which the diameter of a blood vessel is changed due to activity of the renin-angiotensin system. (Gene Ontology, GO_0002034)
Genes: AGT, AGTR1, SERPINF2

## tertiary branching involved in mammary gland duct morphogenesis
The branching process in which the mammary gland ducts form tertiary branches off of the secondary branches as part of diestrus and pregnancy. (Gene Ontology, GO_0060748)
Genes: PGR, WNT4

